Phenotype: abnormal body mass index
Species: Mus musculus
Database: Mouse Genome Informatics, Mammalian Phenotype annotations of single-gene genotypes
Description: anomaloy in the average of a measure of weight for height compared to the control
Identifier: MP:0020182
Parent terms: is a abnormal body composition
Child terms with annotated genes: decreased body mass index (21); increased body mass index (17)

Genes whose perturbation gives this phenotype (1):
- Dennd5b (DENN domain containing 5B): Dennd5b<em1Smgo>/Dennd5b<em1Smgo> PMID:30837651

Further genes annotated to more specific terms (36):
Adora2a, Bbs2, Bcam, bgby, Cisd2, Cldn12, Clstn3, Enam, Gaa, Gatm, Gcgr, Gnas, Gpd2, Htr2c, Il1r1, Lpar1, Lta, Mc4r, Mity, Pfas, Pnpla2, Pparg, Prcp, Prep, Ptp4a3,
Pycr2, Rb1, Samd4, Sdc3, Slc2a4, Slc6a8, Smc6, Snap25, Tnf, Twsg1, Wdr11
